hypomyelinating leukodystrophy 15
Xenopus laevis, Alliance of Genome Resources disease annotations

A hypomyelinating leukodystrophy characterized by onset of motor and cognitive impairment of variable severity in the first or second decade of life that has material basis in homozygous or compound heterozygous mutation in the EPRS1 gene on chromosome 1q41.

Identifier: DOID:0070398
Synonyms: EPRS1-RELATED CONDITION; HLD15
Parent terms: is a autosomal recessive disease; is a hypomyelinating leukodystrophy
Evidence codes: IEA electronic annotation

Associated genes (2):
- eprs1.S (glutamyl-prolyl-tRNA synthetase 1 S homeolog): implicated via orthology, IEA based on EPRS1 (Hsa)
- eprs1.L (glutamyl-prolyl-tRNA synthetase 1 L homeolog): implicated via orthology, IEA based on EPRS1 (Hsa)
